# axon extension

Organism: Sus scrofa
Source: Gene Ontology annotations
Aspect: biological process
Evidence codes: IBA biological aspect of ancestor; IEA electronic annotation

Long distance growth of a single axon process involved in cellular development.

Genes annotated directly (2):
- ULK1 (unc-51 like autophagy activating kinase 1): involved in, IBA; IEA
- SSNA1 (SS nuclear autoantigen 1): involved in, IBA; IEA

Genes annotated directly: involved in, IBA (6):
SEMA5B, ULK2, C9orf72, A0A286ZKY5, SEMA5A, DCLK1

Genes annotated directly: involved in, IEA (5):
- CYFIP1 (cytoplasmic FMR1 interacting protein 1)
- EDN1 (endothelin 1)
- EDN2 (endothelin 2)
- EDNRA (endothelin receptor type A)
- USP9X (ubiquitin specific peptidase 9 X-linked)

Further genes annotated to more specific terms (6):
- NRP1 (neuropilin 1)
- NRP2 (neuropilin 2)
- SEMA3F (semaphorin 3F)
- SLIT1 (slit guidance ligand 1)
- SLIT2 (slit guidance ligand 2)
- SLIT3 (slit guidance ligand 3)

Identifier: GO:0048675
Synonyms: axon extension involved in development
Parent terms: is a neuron projection extension; part of axonogenesis
Child terms with annotated genes: axon extension involved in axon guidance (6)
